Regulation of Cell Cycle G1/S Phase Transition (GO:1902806)
Homo sapiens, Enrichr library GO Biological Process 2026

Set type: genes annotated to a Gene Ontology biological process
Resource: http://www.geneontology.org/

Genes (92):
- SMARCD3 (SWI/SNF related BAF chromatin remodeling complex subunit D3)
- SMARCC2 (SWI/SNF related BAF chromatin remodeling complex subunit C2)
- ARID2 (AT-rich interaction domain 2)
- CDKN1A (cyclin dependent kinase inhibitor 1A)
- SMARCA2 (SWI/SNF related BAF chromatin remodeling complex subunit ATPase 2)
- ACTL6A (actin like 6A)
- CDKN1B (cyclin dependent kinase inhibitor 1B)
- PSMB2 (proteasome 20S subunit beta 2)
- TM4SF5 (transmembrane 4 L six family member 5)
- PSMA4 (proteasome 20S subunit alpha 4)
- FBXW7 (F-box and WD repeat domain containing 7)
- MLF1 (myeloid leukemia factor 1)
- PSMB1 (proteasome 20S subunit beta 1)
- AMBRA1 (autophagy and beclin 1 regulator 1)
- BCL7C (BAF chromatin remodeling complex subunit BCL7C)
- PKP3 (plakophilin 3)
- APPL2 (adaptor protein, phosphotyrosine interacting with PH domain and leucine zipper 2)
- CDC73 (cell division cycle 73)
- GLI1 (GLI family zinc finger 1)
- PPP2CA (protein phosphatase 2 catalytic subunit alpha)
- SMARCB1 (SWI/SNF related BAF chromatin remodeling complex subunit B1)
- ATP2B4 (ATPase plasma membrane Ca2+ transporting 4)
- CDKN2D (cyclin dependent kinase inhibitor 2D)
- CDKN2C (cyclin dependent kinase inhibitor 2C)
- PSMB4 (proteasome 20S subunit beta 4)
- PTEN (phosphatase and tensin homolog)
- BCL7A (BAF chromatin remodeling complex subunit BCL7A)
- APBB1 (amyloid beta precursor protein binding family B member 1)
- SMARCA4 (SWI/SNF related BAF chromatin remodeling complex subunit ATPase 4)
- SMARCD2 (SWI/SNF related BAF chromatin remodeling complex subunit D2)
- PSMA2 (proteasome 20S subunit alpha 2)
- PSMB7 (proteasome 20S subunit beta 7)
- PSME1 (proteasome activator subunit 1)
- SMARCC1 (SWI/SNF related BAF chromatin remodeling complex subunit C1)
- CDKN2A (cyclin dependent kinase inhibitor 2A)
- ID2 (inhibitor of DNA binding 2)
- MNAT1 (MNAT1 component of CDK activating kinase)
- TMSB4X (thymosin beta 4 X-linked)
- DDRGK1 (DDRGK domain containing 1)
- PBRM1 (polybromo 1)
- NANOGP8 (Nanog homeobox retrogene P8)
- TRIM39 (tripartite motif containing 39)
- PSMA3 (proteasome 20S subunit alpha 3)
- PSMB6 (proteasome 20S subunit beta 6)
- PTPN6 (protein tyrosine phosphatase non-receptor type 6)
- KIF14 (kinesin family member 14)
- CDK7 (cyclin dependent kinase 7)
- TCIM (transcriptional and immune response regulator)
- PSMA1 (proteasome 20S subunit alpha 1)
- PSMA5 (proteasome 20S subunit alpha 5)
- BRD7 (bromodomain containing 7)
- PSMA7 (proteasome 20S subunit alpha 7)
- SACK1D (scaffolding CK1 anchoring protein D)
- APPL1 (adaptor protein, phosphotyrosine interacting with PH domain and leucine zipper 1)
- SUSD2 (sushi domain containing 2)
- PSME3 (proteasome activator subunit 3)
- GPR15LG (G protein-coupled receptor 15 ligand)
- SOX2 (SRY-box transcription factor 2)
- STXBP4 (syntaxin binding protein 4)
- TMEM14B (transmembrane protein 14B)
- TAF1 (TATA-box binding protein associated factor 1)
- TCF3 (transcription factor 3)
- PSMB5 (proteasome 20S subunit beta 5)
- SMARCD1 (SWI/SNF related BAF chromatin remodeling complex subunit D1)
- PLCG2 (phospholipase C gamma 2)
- APC (APC regulator of Wnt signaling pathway)
- ARID1B (AT-rich interaction domain 1B)
- PKD1 (polycystin 1, transient receptor potential channel interacting)
- DPF2 (double PHD fingers 2)
- DPF1 (double PHD fingers 1)
- TP63 (tumor protein p63)
- INO80 (INO80 complex ATPase subunit)
- PLK5 (polo like kinase 5 (inactive))
- KLF11 (KLF transcription factor 11)
- RASSF1 (Ras association domain family member 1)
- PSMA6 (proteasome 20S subunit alpha 6)
- BCL7B (BAF chromatin remodeling complex subunit BCL7B)
- CDKN2B (cyclin dependent kinase inhibitor 2B)
- ACTB (actin beta)
- ARID1A (AT-rich interaction domain 1A)
- PAF1 (PAF1 component of Paf1/RNA polymerase II complex)
- E2F1 (E2F transcription factor 1)
- EZH2 (enhancer of zeste 2 polycomb repressive complex 2 subunit)
- SMARCE1 (SWI/SNF related BAF chromatin remodeling complex subunit E1)
- PAGR1 (PAXIP1 associated glutamate rich protein 1)
- PSME2 (proteasome activator subunit 2)
- CCNH (cyclin H)
- ACTL6B (actin like 6B)
- PSMB3 (proteasome 20S subunit beta 3)
- PHF10 (PHD finger protein 10)
- MN1 (MN1 proto-oncogene, transcriptional regulator)
- DPF3 (double PHD fingers 3)
